GO term: CatSper complex
Species: Mus musculus
Database: Gene Ontology annotations
Description: A sperm-specific voltage-gated calcium channel that controls the intracellular calcium ion concentration and, thereby, the swimming behavior of sperm. Consists of a heteromeric tetramer surrounding a calcium ion- selective pore. May also contain additional auxiliary subunits.
Identifier: GO:0036128
Synonyms: CATSPER channel; CatSper channel complex
Parent terms: is a voltage-gated calcium channel complex
Aspect: cellular component
Evidence codes: IBA biological aspect of ancestor; IDA direct assay; IEA electronic annotation; IMP mutant phenotype; IPI physical interaction

Genes annotated directly (17):
- Capstert (catsper channel auxiliary subunit tau): part of, IDA PMID:34919125; IMP PMID:34919125; IPI with Efcab9 PMID:34919125; IDA PMID:34998468
- Catsperb (cation channel sperm associated auxiliary subunit beta): part of, IDA PMID:21224844; IDA PMID:34225353; IPI PMID:34225353; IEA; 1 more
- Catsperd (cation channel sperm associated auxiliary subunit delta): part of, IDA PMID:21224844; IDA PMID:34225353; IPI PMID:34225353; IEA; 1 more
- Catsperz (cation channel sperm associated auxiliary subunit zeta): part of, IDA PMID:28226241; IDA PMID:31056283; IDA PMID:34225353; IPI PMID:34225353; 2 more
- Catsperg2 (cation channel sperm associated auxiliary subunit gamma 2): part of, IDA PMID:21224844; IDA PMID:34225353; IPI PMID:34225353; IEA; 1 more
- Catsper3 (cation channel, sperm associated 3): part of, IDA PMID:21224844; IDA PMID:34225353; IPI PMID:34225353; IBA
- Catspere2 (cation channel sperm associated auxiliary subunit epsilon 2): part of, IEA; IBA
- Catsper1 (cation channel, sperm associated 1): part of, IDA PMID:21224844; IDA PMID:34225353; IPI PMID:34225353; IEA; 1 more
- Catsper2 (cation channel, sperm associated 2): part of, IDA PMID:21224844; IDA PMID:34225353; IPI PMID:34225353; IEA; 1 more
- Efcab9 (EF-hand calcium binding domain 9): part of, IDA PMID:34225353; IPI PMID:34225353; IPI with UniProtKB:A0A5F8MPU3 PMID:34919125
- Catspere1 (cation channel sperm associated auxiliary subunit epsilon 1): part of, IDA PMID:28226241; IDA PMID:34225353; IPI PMID:34225353; IEA; 1 more
- Catsperg1 (cation channel sperm associated auxiliary subunit gamma 1): part of, IEA; IBA
- Catsper4 (cation channel, sperm associated 4): part of, IDA PMID:21224844; IDA PMID:34225353; IPI PMID:34225353; IEA; 1 more
- Catsperq (catsper channel auxiliary subunit theta): part of, IDA PMID:34225353; IPI PMID:34225353
- Slco6c1 (solute carrier organic anion transporter family, member 6c1): part of, IDA PMID:34225353; IPI PMID:34225353
- Catsperh (catsper channel auxiliary subunit eta): part of, IDA PMID:34225353; IPI PMID:34225353
- Hspa2 (heat shock protein family A (Hsp70) member 2): part of, IDA PMID:21224844
